Organism: Caenorhabditis elegans
Source: WormBase development annotations

Genes expressed at this stage: WBPaper00040986 (109):
- lin-13 (Zinc finger protein lin-13)
- ref-1 (Regulator of fusion ref-1)
- mir-57 (ncRNA)
- sdz-28 (BTB domain-containing protein)
- alr-1 (Homeobox ARX homolog alr-1)
- tbx-35 (T-box transcription factor tbx-35)
- rbm-26 (C3H1-type domain-containing protein;RRM domain-containing protein)
- tbx-9 (T-box transcription factor tbx-9)
- lin-39 (Homeobox protein lin-39)
- ceh-36 (Homeobox protein ceh-36)
- ceh-16 (Homeobox protein engrailed-like ceh-16)
- F21D5.9 (C2H2-type domain-containing protein)
- hlh-3 (Helix-loop-helix protein 3)
- elt-6 (Transcription factor elt-6)
- skr-8 (Skp1-related protein)
- unc-130 (Forkhead box protein unc-130)
- mnm-2 (Zinc finger protein mnm-2)
- ceh-41 (Homeobox domain-containing protein)
- ceh-27 (Homeobox domain-containing protein)
- pes-1 (Forkhead box protein pes-1)
- ceh-6 (Homeobox protein ceh-6)
- nhr-57 (Nuclear hormone receptor family member nhr-57)
- nhr-49 (NR LBD domain-containing protein;Nuclear hormone receptor family member nhr-49)
- tlp-1 (Zinc finger protein tlp-1)
- cep-1 (Transcription factor cep-1)
- nhr-23 (Nuclear hormone receptor family member nhr-23)
- C50F7.5 (Basic proline-rich protein)
- ceh-21 (Homeobox protein ceh-21)
- ceh-43 (Homeobox domain-containing protein;Homeobox protein ceh-43)
- hnd-1 (Hand transcription factor 1)
- mml-1 (BHLH domain-containing protein;Protein WBSCR14 homolog)
- eor-1 (C2H2-type domain-containing protein;Zinc finger protein)
- glp-1 (glp-1/Notch intracellular domain)
- dpl-1 (Transcription factor dpl-1)
- zip-9 (BZIP domain-containing protein)
- cdc-5L (Cell division cycle 5-like protein)
- dmd-4 (Doublesex- and mab-3-related transcription factor dmd-4)
- hmg-1.2 (High mobility group protein 1.2)
- zip-8 (bZIP transcription factor 8)
- nhr-68 (NR LBD domain-containing protein;Nuclear hormone receptor family member nhr-68)
- mep-1 (MOG interacting and ectopic P-granules protein 1)
- pgp-2 (ABC-type xenobiotic transporter)
- attf-2 (AT hook Transcription Factor family)
- lin-26 (Transcription factor lin-26)
- pha-4 (Defective pharyngeal development protein 4)
- mab-5 (Homeobox protein mab-5)
- irx-1 (Putative iroquois-class homeodomain protein irx-1)
- aptf-4 (Transcription factor aptf-4)
- nhr-171 (Nuclear receptor domain-containing protein)
- rad-54.L2 (Helicase ARIP4;Helicase ATP-binding domain-containing protein)
- lin-32 (Protein lin-32)
- nhr-2 (Nuclear hormone receptor family member nhr-2)
- lsy-27 (Zinc finger protein lsy-27)
- hlh-1 (Myoblast determination protein 1 homolog)
- saeg-2 (Suppressor of activated egl-4 protein 2)
- attf-4 (AT hook-containing protein attf-4)
- C25D7.10 (TPT domain-containing protein)
- pax-3 (Paired box protein 3 homolog)
- cwn-1 (Protein Wnt-1)
- elt-2 (Transcription factor elt-2)
- isw-1 (Chromatin-remodeling complex ATPase chain isw-1)
- gadr-1 (pseudo)
- B0310.2 (C2H2-type domain-containing protein;Putative zinc finger protein B0310.2)
- lgmn-1 (legumain)
- F16B12.6 (DUF7747 domain-containing protein)
- swsn-7 (ARID domain-containing protein;SWI/SNF chromatin remodeling complex subunit swsn-7)
- myrf-2 (Myelin regulatory factor homolog 2, N-terminal)
- egl-27 (Egg-laying defective protein 27;GATA-type domain-containing protein)
- eef-1A.1 (Elongation factor 1-alpha)
- ref-2 (Zinc finger transcription factor ref-2)
- his-72 (Histone H3.3 type 2)
- tbx-8 (T-box transcription factor tbx-8)
- nfyb-1 (Nuclear transcription factor Y subunit nfyb-1)
- T22C8.3 (C2H2-type domain-containing protein)
- nhr-79 (Nuclear hormone receptor family member nhr-79;Nuclear receptor domain-containing protein)
- sdz-38 (C2H2-type domain-containing protein)
- tbx-38 (T-box protein 38)
- dpy-31 (Zinc metalloproteinase dpy-31)
- elt-1 (GATA-type domain-containing protein;Transcription factor elt-1)
- cnd-1 (Neurogenic differentiation factor 1)
- hlh-26 (Helix-loop-helix protein 26)
- sma-9 (Transcription factor sma-9)
- tbx-37 (T-box protein 37)
- pros-1 (Homeobox protein prospero homolog 1)
- egl-5 (Homeobox protein egl-5)
- die-1 (C2H2-type domain-containing protein)
- lin-1 (ETS domain-containing protein)
- tps-2 (Alpha,alpha-trehalose-phosphate synthase;Trehalose-6-phosphate phosphatase C-terminal domain-containing protein)
- lin-11 (Protein lin-11)
- hlh-16 (BHLH domain-containing protein)
- sup-37 (C2H2-type domain-containing protein)
- pgp-3 (Multidrug resistance protein pgp-3)
- lir-2 (C2H2-type domain-containing protein)
- ttx-3 (LIM/homeobox protein ttx-3)
- nob-1 (Homeobox protein nob-1)
- nhr-67 (Nuclear hormone receptor family member nhr-67)
- tbx-11 (Putative T-box protein 11)
- pbrm-1 (Bromo domain-containing protein;HMG box domain-containing protein)
- pal-1 (Homeobox protein pal-1)
- nhr-25 (Nuclear hormone receptor family member nhr-25)
- fkh-4 (Forkhead box protein fkh-4)
- vab-7 (Homeobox protein vab-7)
- mel-28 (Protein mel-28)
- R144.3 (C2H2-type domain-containing protein)
- moe-3 (CCCH-type zinc finger protein moe-3)
- dsl-1 (Delta-like protein dsl-1)
- dhhc-10 (Palmitoyltransferase)
- nhr-69 (Nuclear hormone receptor family member nhr-69)
- madf-10 (MADF domain-containing protein)

Life stage: 214 min post first-cleavage Ce
The time period encompassing the 214th minute post first cleavage at 20 Centigrade with respect to Sulston's lineage tree.
Identifier: WBls:0000325
Parent terms: is a occurrent; is a C. elegans life stage occurring during gastrulation; part of gastrulating embryo Ce
